Disease: Prader-Willi syndrome due to paternal deletion of 15q11q13 type 2
Species: Homo sapiens
Database: Orphanet rare diseases and associated genes
Identifier: ORPHA:177904
Parent terms: is a Prader-Willi syndrome due to paternal 15q11q13 deletion

Associated genes (6):
- MAGEL2 (MAGE family member L2): role in the phenotype, PMID:20301505
- NDN (necdin, MAGE family member): role in the phenotype, PMID:20301505
- OCA2 (OCA2 melanosomal transmembrane protein): role in the phenotype, PMID:20301505
- SNORD115@: role in the phenotype, PMID:20301505 PMID:22495932 PMID:28296064
- SNORD116@: role in the phenotype, PMID:20301505 PMID:20588305 PMID:22694955
- SNRPN (small nuclear ribonucleoprotein polypeptide N): role in the phenotype, PMID:20301505
